Organism: Homo sapiens
Source: ChEA3 tissue library, lung
Content: genes co-expressed with the factor in samples of this tissue

Co-expressed genes (300):
SACS, PCDH18, DDR2, PDGFRA, TP53BP1, FBN1, RBFOX2, CTTNBP2, TNKS, SMAD5, HGF, ZMYM4, CLMP, TTC3, TCAF1, APPBP2, SNAI2, HS6ST1, DSEL, PDZRN3, PCDHGB3, TNFRSF19, FAT1, SNCAIP, PDE5A,
ROBO1, TMEM35A, MAGED4B, LAMB1, PCDHGA7, MIB1, CEP170, SKIC3, TOP2B, APC, GPRASP2, COL3A1, CHN1, ALDH1L2, BIVM-ERCC5, TCEAL7, FBXL7, LPAR1, GPR161, ZSCAN23, HCFC2, TUB, NLGN4Y, LRCH2, GPX8,
EXTL2, TEAD1, CACNA2D1, PCOLCE, TWSG1, MCC, PBRM1, ROR2, TMEM263, LAMA4, TSHZ3, FAP, FEM1B, ADGRA2, CEND1, CUL7, LTBP1, PLPPR4, SLF2, NEO1, SGCD, DRP2, B3GALT2, ANXA6, DOCK1,
MTRNR2L4, PCDHGA9, ZFYVE9, SEPTIN11, VCAN, FNDC3A, GPC6, RAB23, COL6A3, MPDZ, ABL1, MEX3C, ZNF532, EYA4, GOPC, LDB1, LRRC17, ZCCHC24, NSD1, ARHGEF40, ARMCX2, SMARCA1, FAM114A1, PCBP4, TBX5,
CAPRIN1, SEC31A, GPSM1, DACT1, KLHL9, DNAJC13, ZMAT3, ANO4, PRSS35, MIER3, OLFML3, ZKSCAN2, PRRX1, TXLNA, STAG1, ANK2, SCAF8, AFF4, MAP1A, PAMR1, FBXO10, SEPTIN8, AC240274.1, HECTD2, PCDHGB7,
TBC1D5, SMARCAD1, B3GNT9, SH3PXD2A, COPA, TLN2, TRAM2, EMILIN1, SALL1, CRYBG3, EIF2AK4, EIF4B, CAND2, PCDHGB4, RPS6KC1, BAZ1B, MYLK, KIDINS220, FDX1P1, RFX7, ZNF510, FAM171A1, ZNF618, VAT1L, HDLBP,
MTOR, ARHGAP21, MARCKS, TRIP12, LRP4, PIP4K2B, MTX3, SMAD4, TBC1D16, RTL6, ZNF354C, P3H3, ATP8B2, TNPO1, CLTC, ZNF197, ALDH18A1, TRAK2, COL16A1, SV2A, MXRA8, FAT4, CLASP1, RCN1P2, ZFTA,
PLCG1, NONO, ZMYM2, LOXL1, RCBTB1, TCF21, USP22, ADAMTS7, SPECC1L, PTPRG, PRDX3P4, SLITRK6, RP11-508N12.3, PIKFYVE, TPR, COL4A5, SNX19, MMP2, TBX3, SALL2, NID2, COPG1, ZNF436, PGM3, GTF3C1,
TMTC1, COPB1, NUDT11, ZNF106, DPYSL4, AKAP11, CHD6, MTRNR2L6, MAN2A1, FOCAD, HOXB3, RIC1, CAMSAP1, RP11-544O24.2, ZNF711, TSPYL5, KDM4A, COL12A1, TET1, COL5A2, PANK3, RUNX1T1, ADH5, KLHL13, GLT8D2,
PLLP, SOX5, BDKRB2, MTCL2, EDA2R, NID1, MAP1B, CNRIP1, FKBP10, CHD8, ATP6V1G2, AP000619.6, SEMA6D, FAM171B, SF3B1, TNKS2, PSD3, RP11-57K17.1, USP9X, NBAS, TRAPPC11, PIEZO2, PRPH2, INSYN2B, UBFD1,
EVC, FADS2, MAP3K7, PARVA, PRSS12, BNC2, DBN1, KIRREL1, ANGPTL2, SNTB2, SLC2A13, TASOR2, EFEMP2, COPB2, TMX2P1, FOXF2, PKD2, GBF1, CDK17, KDM5B, SLC38A4, ZNF112, CCDC8, ZBED6, CCNJ,
DDB1, PPM1AP1, NREP, FERMT2, SMG6, C6orf120, UBR1, MAGED1, CKAP5, ANKRD17, RANBP2, MRPL50P2, FSTL1, ZBTB39, ADAMTS6, RASL11B, ARSB, PFN2, AC011290.5, SEC23A, MTRNR2L8, KCTD3, FUBP1, PRKG1, ATP6V0CP3

Transcription factor: TCF12 (transcription factor 12)
